Organism: Xenopus laevis
Source: Gene Ontology annotations
Aspect: biological process
Evidence codes: IEA electronic annotation

Genes annotated directly: acts upstream of or within, IEA (7):
- cartpt.L (CART prepropeptide L homeolog)
- egfr.L (epidermal growth factor receptor L homeolog)
- erbb2.L (erb-b2 receptor tyrosine kinase 2 L homeolog)
- erbb2.S (erb-b2 receptor tyrosine kinase 2 S homeolog)
- erbb4.L (erb-b2 receptor tyrosine kinase 4 L homeolog)
- erbb4.S (erb-b2 receptor tyrosine kinase 4 S homeolog)
- htr6.L (5-hydroxytryptamine (serotonin) receptor 6, G protein-coupled L homeolog)

Further genes annotated to more specific terms (199):
abl1.S, abra.L, abra.S, adam17.L, adam17.S, adcy8.L, adcy8.S, akt1.S, armc9.L, axin1.L, axl.L, axl.S, bambi.L, bambi.S, bid.S, brcc3.L, brd4.L, brd4.S, cartptl.L, cartptl.S, casr.S, cd81.L, cdon.L, cibar1.L, cibar1.S,
crhr1.2.S, crkl.L, crkl.S, ctnnb1.S, dll1.L, dll1.S, eda.L, eda.S, eda2r.L, edar.L, edar.S, eef1e1.L, efna1.L, efna1.S, elapor2.L, ern1.L, ern1.S, ern2.L, ern2.S, extl3.L, extl3.S, fbxl15.L, fbxw7.L, fbxw7.S, fgf1.L,
fgf8.L, fgf9.S, fkbp1a.L, flcn.S, fmr1.L, fmr1.S, fzd4.S, gadd45g.L, gadd45g.S, gapdh.S, garem1.L, garem1.S, gck.L, gdf6.L, gpr137b.L, gpr37.L, gpr37.S, gpr37l1.S, grm5.S, hcst.S, hhex.L, hwa.L, ikbke.L, ikbke.S, inhbb.L,
irak1bp1.S, irs1.S, jak2.L, klhl22.L, klhl22.S, lamtor1.S, lamtor2.L, lamtor2.S, lamtor3.L, lamtor3l.L, lamtor4.S, lamtor5.S, lats2.L, lats2.S, lgr4.S, lgr5.L, lims1.L, lims1.S, lpar1.L, lpar1.S, ltbr.L, lurap1.L, lurap1.S, mak.L, map2k7.L,
map2k7.S, map3k10.L, map3k7.L, map3k7.S, mapk8.L, meis3.L, meis3.S, MGC145330.L, MGC145330.S, mid1.L, mtdh.L, mtdh.S, mul1.L, myd88.L, myd88.S, ndc80.S, nlk.2.S, pde8a.L, pde8a.S, pik3cg.S, pik3r1.S, pik3r5.S, plcg2.L, ptk2b.S, rela.L,
rell1.L, rell1.S, rell2.L, ripk1.L, ripk2.L, ripk2.S, rnf146.S, rraga.L, rraga.S, rragc.S, rragd.L, rragd.S, rspo1.L, rspo1.S, rspo3.L, rwdd3.L, sbno1.S, seh1l.L, seh1l.S, sh3rf1.S, shh.L, shoc2.S, slc15a4.L, smurf1.L, smurf2.S,
spdyc.L, spdyc.S, spring1.L, spring1.S, sulf1.L, sulf1.S, sulf2.L, sulf2.S, tab1.L, tab1.S, taok1.L, taok1.S, taok2.L, taok3.L, tbk1.L, terf2ip.L, tifa.L, tifa.S, tlr3.L, tlr7.L, tmem74b.S, tnfrsf19.L, tnfrsf19.S, tnfsf10.L, tnfsf10.S,
tnfsf10l.L, tpr.S, tradd.L, traf2.L, traf4.L, traf5.L, trim32.L, txndc15.L, ulk3.L, vangl2.L, vps35.L, vps35.S, wdr24.L, wls.L, wls.S, wnt11.S, wnt11b.L, wnt5b.S, xiap.L, zeb2.S, zic1.S, znf423.L, zranb1.L, zranb1.S

GO term: positive regulation of cell communication
Any process that increases the frequency, rate or extent of cell communication. Cell communication is the process that mediates interactions between a cell and its surroundings. Encompasses interactions such as signaling or attachment between one cell and another cell, between a cell and an extracellular matrix, or between a cell and any other aspect of its environment.
Identifier: GO:0010647
Parent terms: is a regulation of cell communication; is a positive regulation of cellular process
Regulates: positively regulates cell communication
Child terms with annotated genes: positive regulation of signal transduction (194); positive regulation of hormone secretion (4); positive regulation of synaptic transmission (2); positive regulation of Wnt protein secretion (3)
